17-beta-hydroxysteroid dehydrogenase (NAD+) activity (GO:0044594)
Homo sapiens, miEAA, GO Annotations indirect mature

microRNAs (9):
- hsa-miR-124-3p
- hsa-miR-142-3p
- hsa-miR-196b-5p
- hsa-miR-320a-3p
- hsa-miR-324-5p
- hsa-miR-34a-5p
- hsa-miR-484
- hsa-miR-877-3p
- hsa-miR-92a-3p
